# Mnt (max binding protein)

Organism: Mus musculus
Source: RegNetwork

Targets (5):
Ccnd2, Sin3a, Hdac1, Sin3b, Max
